Disease: hereditary sensory and autonomic neuropathy type 1C
Species: Mus musculus
Database: Alliance of Genome Resources disease annotations
Description: A hereditary sensory and autonomic neuropathy type 1 that has material basis in heterozygous mutation in the SPTLC2 gene on chromosome 14q24.
Identifier: DOID:0070157
Synonyms: hereditary sensory and autonomic neuropathy, type IC; hereditary sensory and autonomic neuropathy, type IC, severe; hereditary sensory neuropathy type 1C; hereditary sensory neuropathy, type IC; HSAN1C; HSAN IC
Parent terms: is a hereditary sensory and autonomic neuropathy type 1
Evidence codes: IEA electronic annotation

Associated genes (1):
- Sptlc2 (serine palmitoyltransferase, long chain base subunit 2): implicated via orthology, IEA based on SPTLC2 (Hsa)
